# CHRAC

Organism: Gallus gallus
Source: Gene Ontology annotations
Aspect: cellular component
Evidence codes: IBA biological aspect of ancestor

An ISWI complex that contains an ATPase subunit of the ISWI family (SNF2H in mammals, Isw2 in S. cerevisiae), an ACF1 homolog, and additional small histone fold subunits (generally two of these, but Xenopus has only one and some additional non-conserved subunits). CHRAC plays roles in the regulation of RNA polymerase II transcription and in DNA replication and repair.

Genes annotated directly (2):
- CHRAC1 (chromatin accessibility complex 1): part of, IBA
- POLE3 (DNA polymerase epsilon 3, accessory subunit): part of, IBA

Identifier: GO:0008623
Synonyms: chromatin accessibility complex
Parent terms: is a ISWI-type complex
